Organism: Homo sapiens
Source: Human Reference Atlas ASCT+B tables
Organ: allen brain
References: Siletti, Kimberly et al. 2022. "Transcriptomic diversity of cell types across the adult human brain." bioRxiv. https://doi.org/10.1101/2022.10.12.511898; https://doi.org/10.1101/2022.10.12.511898

Gene markers (2):
- GNLY (granulysin)
- NKG7 (natural killer cell granule protein 7)

Cell type: NK cell, allen brain
Located in: brain
